microRNA: mmu-miR-12186-3p
Species: Mus musculus
Database: DIANA-TarBase v9

Targets supported by HITS-CLIP (1):
Rragc
